Transcription factor: ZNF713 (zinc finger protein 713)
Species: Homo sapiens
Database: ChEA3 tissue library, brain
Content: genes co-expressed with the factor in samples of this tissue

Co-expressed genes (300):
CYSLTR1, KLRD1, KCNK6, ZC3H11D, TMEM212, PCDHGA1, LHFPL5, CFAP69, PARP15, IKZF3, PLA2G7, HTN1, KYNU, SLFN12L, RP11-749H20.3, SLC14A2, GALR1, RP11-551L14.4, ZNF665, RP11-307A17.2, CYP1A2, WDPCP, AKR1B15, RP5-1063M23.3, ARHGAP15,
NIBAN3, SPATA6L, TOGARAM2, MYLK3, KCNE4, ZNF793, PDE6A, LINC02898, MPV17L, ZBTB8B, ACSM3, HCAR1, REXO1L1P, ASB3, TIGD1, PKD1L2, PTGIR, CCDC125, LDHAL6CP, TCAF2, RP11-153M7.3, TMEM105, ACOT11, CTCFL, C4BPB,
HELB, TNFRSF9, SULT1B1, ACSM2A, PGBD4, DNAH2, CA5A, CLN5, C4orf36, CFAP54, CYP3A5, MDM4, RDH16, GADL1, RP11-10O17.1, KIR3DX1, ZNF562, TMEM182, RASEF, ANKRD36, WTIP, AC008072.1, L2HGDH, CTD-2554C21.2, GGT6,
NANOG, FBXO48, FAM228B, ACSM2B, AL023806.1, LRRC74B, SLC22A25, MORC4, TCF23, TRAPPC3L, PCDHA4, POTEC, CSPG4P12, POLR2J3, OLA1P3, MEIOC, USHBP1, RP5-1000K24.2, FRK, SPN, FMO5, GSG1, UGT2A1, CTD-2206N4.4, OPHN1,
SLC25A45, TBC1D32, ANKLE1, AL365202.1, CCDC122, RP11-484L7.2, NXNL2, C5AR2, EFCAB3, ANKS4B, TNRC6B, SEC14L6, SFT2D2, ANKRD44, EYS, XKR9, ASTN2, RP11-252A24.2, RP11-455G16.1, FAM241A, SKINT1L, ADGRF1, SLC30A2, EPPIN, CA5B,
ORC4, CASP10, SNX29P2, INTU, TBC1D8B, TMEM45A, CYB5R5, ANKRD36C, TRIM64C, RP11-512G4.1, OR5M11, HTN3, RP11-386I23.1, ANKRD36BP2, CCDC30, SERPINA10, ADGRD2, RP11-568K15.1, RP11-169L17.3, CASP14, TRIM72, SLC25A16, ABCC9, AP002962.1, MORN3,
ATP10B, FSIP2, TMEM236, RP1-76C18.1, F2RL3, RPAP2, RAD51D, GABPB2, LCLAT1, ADH4, SHISA9, PTPN7, ADAMTSL3, SLC9A4, ZNF891, XAF1, RPS6KA5, AMD1P4, HSD17B2, CNKSR3, ZNF554, SH2D6, CHD9, CIROZ, RP11-515E23.1,
ZNF471, HERC2P8, ACTRT1, MIPOL1, ZNF506, ZNF383, TSLIG3C, SACK1F, DHRS2, AC024560.3, HERC2P5, MARCKSL1P2, OPRM1, ERVW-1, RGPD5, KLRK1, PABPC1P11, ODF2L, TPH2, WFDC1, DYNAP, ALPK1, DELEC1, KPNA5, AC073065.3,
C1orf167, HTRA4, KCNA7, ADAM32, ZNF835, FBXL20, CFAP221, ZNF417, CTC-281F24.3, SH2D3A, CRX, ZNF774, SCIN, ZNF587, TMEM154, SHISAL2A, CDKL1, ZNF556, CYP4F8, TPTEP1, GSTO2, ABCA9, CCL28, GTF2IP7, AC073657.1,
BLOC1S6, CCDC38, RP11-286N22.8, MYOM3, UGT1A1, EFCAB6, MYCBPAP, ZNF26, SLC23A3, RP11-536C10.3, FBXO15, ZNF969P, KCNMB1, RP11-124L9.2, INO80C, IYD, ITK, RP11-526A4.1, SLC35A3, NEDD4, ZNF431, REL, RP4-635E18.9, BAZ2B, TOR1AIP2,
VNN3P, ANKRD10, HAMP, TLCD2, AC109486.1, AICDA, TRIM73, ANKRD20A19P, ZNF670-ZNF695, ZNF716, SRARP, RNF125, TEX9, CT83, NOS1, FCN1, KARS1P1, UROC1, ATP9B, GBP4, DAAM1, C8orf34, ABCA6, FYB2, CNOT9,
FAM227A, CFLAR, SPTLC3, AGO3, ARSG, TRA2A, KLHL33, NOPCHAP1, ESR1, IL10, LRRC10, PATE4, PAN3, ALG11, SLC15A1, PRRG4, OPRD1, NLRP12, PCBD2, INTS2, ZC3H12D, POU2AF1, GSDMA, ABO, ZNF814
